Organism: Homo sapiens
Source: Harmonizome dataset COMPARTMENTS Curated Protein Localization Evidence Scores
Set type: cellular component
Association: protein-cellular component associations by integrating evidence from manual literature curation
Measurement: association by literature curation

Genes (148):
- GGTLC2 (gamma-glutamyltransferase light chain 2)
- EFNA5 (ephrin A5)
- MDGA1 (MAM domain containing glycosylphosphatidylinositol anchor 1)
- FOLR1 (folate receptor alpha)
- PARD3 (par-3 family cell polarity regulator)
- ULBP1 (UL16 binding protein 1)
- CD59 (CD59 molecule (CD59 blood group))
- ULBP3 (UL16 binding protein 3)
- ULBP2 (UL16 binding protein 2)
- GGT7 (gamma-glutamyltransferase 7)
- RTN4RL2 (reticulon 4 receptor like 2)
- RTN4RL1 (reticulon 4 receptor like 1)
- GGTLC1 (gamma-glutamyltransferase light chain 1)
- GGT5 (gamma-glutamyltransferase 5)
- GGT6 (gamma-glutamyltransferase 6)
- GGT1 (gamma-glutamyltransferase 1)
- GGT2P (gamma-glutamyltransferase 2, pseudogene)
- TREH (trehalase)
- HYAL2 (hyaluronidase 2)
- FOLR2 (folate receptor beta)
- UMOD (uromodulin)
- GGTA1P
- PKHD1 (PKHD1 ciliary IPT domain containing fibrocystin/polyductin)
- GGTLC3 (gamma-glutamyltransferase light chain family member 3)
- MELTF (melanotransferrin)
- GPIHBP1 (glycosylphosphatidylinositol anchored high density lipoprotein binding protein 1)
- CD160 (CD160 molecule)
- NTNG1 (netrin G1)
- CA4 (carbonic anhydrase 4)
- NTNG2 (netrin G2)
- GAS1 (growth arrest specific 1)
- LYPD3 (LY6/PLAUR domain containing 3)
- RHBG (Rh family B glycoprotein)
- PLAUR (plasminogen activator, urokinase receptor)
- EFNA1 (ephrin A1)
- EFNA2 (ephrin A2)
- NRN1 (neuritin 1)
- DPEP1 (dipeptidase 1)
- SPAM1 (sperm adhesion molecule 1)
- CD14 (CD14 molecule)
- GFRA2 (GDNF family receptor alpha 2)
- ENPP6 (ectonucleotide pyrophosphatase/phosphodiesterase 6)
- GFRA3 (GDNF family receptor alpha 3)
- GFRA1 (GDNF family receptor alpha 1)
- GFRA4 (GDNF family receptor alpha 4)
- LYPD6B (LY6/PLAUR domain containing 6B)
- XPNPEP2 (X-prolyl aminopeptidase 2)
- DPEP2 (dipeptidase 2)
- MSLN (mesothelin)
- RAET1G (retinoic acid early transcript 1G)
- RAET1L (retinoic acid early transcript 1L)
- BST2 (bone marrow stromal cell antigen 2)
- LY6E (lymphocyte antigen 6 family member E)
- LY6D (lymphocyte antigen 6 family member D)
- LY6K (lymphocyte antigen 6 family member K)
- LY6H (lymphocyte antigen 6 family member H)
- CFC1 (cryptic, EGF-CFC family member 1)
- RGMA (repulsive guidance molecule BMP co-receptor a)
- CEACAM5 (CEA cell adhesion molecule 5)
- CEACAM7 (CEA cell adhesion molecule 7)
- CEACAM6 (CEA cell adhesion molecule 6)
- CEACAM8 (CEA cell adhesion molecule 8)
- BCAN (brevican)
- BST1 (bone marrow stromal cell antigen 1)
- OTOA (otoancorin)
- LYPD2 (LY6/PLAUR domain containing 2)
- ACHE (acetylcholinesterase (Yt blood group))
- RGMB (repulsive guidance molecule BMP co-receptor b)
- TFPI (tissue factor pathway inhibitor)
- TEX101 (testis expressed 101)
- CFC1B (cryptic, EGF-CFC family member 1B)
- OPCML (opioid binding protein/cell adhesion molecule like)
- CNTFR (ciliary neurotrophic factor receptor)
- CNTN3 (contactin 3)
- CNTN1 (contactin 1)
- CNTN6 (contactin 6)
- CNTN4 (contactin 4)
- CNTN5 (contactin 5)
- NTM (neurotrimin)
- ART1 (ADP-ribosyltransferase 1)
- CD24 (CD24 molecule)
- IZUMO1R (IZUMO1 receptor, JUNO)
- CD58 (CD58 molecule)
- MDGA2 (MAM domain containing glycosylphosphatidylinositol anchor 2)
- ALPG (alkaline phosphatase, germ cell)
- CDH13 (cadherin 13)
- NEGR1 (neuronal growth regulator 1)
- CD52 (CD52 molecule)
- CD55 (CD55 molecule (Cromer blood group))
- PLET1 (placenta expressed transcript 1)
- GML (glycosylphosphatidylinositol anchored molecule like)
- VNN2 (vanin 2)
- VNN3P (vanin 3, pseudogene)
- VNN1 (vanin 1)
- LYPD1 (LY6/PLAUR domain containing 1)
- LYPD5 (LY6/PLAUR domain containing 5)
- LYPD4 (LY6/PLAUR domain containing 4)
- ART3 (ADP-ribosyltransferase 3 (inactive))
- ART4 (ADP-ribosyltransferase 4 (inactive) (Dombrock blood group))
- LY6G6C (lymphocyte antigen 6 family member G6C)
- ALPP (alkaline phosphatase, placental)
- ALPI (alkaline phosphatase, intestinal)
- ALPL (alkaline phosphatase, biomineralization associated)
- CRIPTO (cripto, EGF-CFC family member)
- LY6G6D (lymphocyte antigen 6 family member G6D)
- GPC1 (glypican 1)
- GPC2 (glypican 2)
- GPC4 (glypican 4)
- GPC5 (glypican 5)
- GPC6 (glypican 6)
- LSAMP (limbic system associated membrane protein)
- GP2 (glycoprotein 2)
- RECK (reversion inducing cysteine rich protein with kazal motifs)
- DPEP3 (dipeptidase 3)
- CD109 (CD109 molecule)
- FCGR3B (Fc gamma receptor IIIb)
- PRSS21 (serine protease 21)
- CNTN2 (contactin 2)
- TECTA (tectorin alpha)
- TECTB (tectorin beta)
- SPACA4 (sperm acrosome associated 4)
- MMP25 (matrix metallopeptidase 25)
- HJV (hemojuvelin BMP co-receptor)
- NT5E (5'-nucleotidase ecto)
- RTN4R (reticulon 4 receptor)
- PSCA (prostate stem cell antigen)
- LYNX1 (Ly6/neurotoxin 1)
- EFNA4 (ephrin A4)
- LPL (lipoprotein lipase)
- EFNA3 (ephrin A3)
- PRND (prion like protein doppel)
- NRN1L (neuritin 1 like)
- CD177 (CD177 molecule)
- OMG (oligodendrocyte myelin glycoprotein)
- ITLN1 (intelectin 1)
- PRNP (prion protein (Kanno blood group))
- SEMA7A (semaphorin 7A (JohnMiltonHagen blood group))
- CPM (carboxypeptidase M)
- TNFRSF10C (TNF receptor superfamily member 10c)
- NCAM1 (neural cell adhesion molecule 1)
- MMP17 (matrix metallopeptidase 17)
- GP1BA (glycoprotein Ib platelet subunit alpha)
- CD48 (CD48 molecule)
- GAD2 (glutamate decarboxylase 2)
- GPC3 (glypican 3)
- PRSS42P (serine protease 42, pseudogene)
- THY1 (Thy-1 cell surface antigen)
- CD2 (CD2 molecule)

Set: anchored component of membrane
The component of a membrane consisting of the gene products that are tethered to the membrane only by a covalently attached anchor, such as a lipid group that is embedded in the membrane. Gene products with peptide sequences that are embedded in the membrane are excluded from this grouping. (Gene Ontology, GO_0031225)
